# nonfunctional rRNA decay (GO:0070651)

Organism: Saccharomyces cerevisiae
Source: YeastEnrichr library GO Biological Process 2018
Set type: genes annotated to a Gene Ontology biological process

Genes (23):
CDC48, CSL4, DIS3, DOM34, HBS1, MMS1, MTR3, NPL4, RPT2, RPT6, RRP4, RRP40, RRP42, RRP43, RRP45, RRP46, RTT101, SKI6, SKI7, UFD1, XRN1, YCL001W-A, YCL001W-B
